Disease: nephrotic syndrome type 19
Species: Mus musculus
Database: Alliance of Genome Resources disease annotations
Description: A familial nephrotic syndrome that has material basis in compound heterozygous mutation in the NUP160 gene on chromosome 11p11.
Identifier: DOID:0080394
Synonyms: NPHS19; NUP160-related condition
Parent terms: is a autosomal recessive disease; is a familial nephrotic syndrome
Evidence codes: IEA electronic annotation

Associated genes (1):
- Nup160 (nucleoporin 160): implicated via orthology, IEA based on NUP160 (Hsa), Nup160 (Dme)
